# PSN1

Organism: Homo sapiens
Source: Enrichr library DepMap CRISPR GeneDependency CellLines 2023
Set type: genes whose CRISPR knockout reduces the fitness of a cancer cell line
Resource: https://depmap.org/

Genes (253):
ACTR3C, ACTR5, ADAT3, ADSS2, AHCYL1, ALG10B, ANKRD36, ANKRD49, ANXA8L1, AQP7, ARPC2, ASCC3, ASH2L, ASNS, ASPM, ATIC, ATXN10, BARD1, BCAR1, BET1, BRAT1, BRCA1, C18ORF21, C9orf78, CAD,
CAND1, CBFB, CCDC6, CDK6, CDS2, CEBPB, CEP85, CEP97, CHD1, CHD8, CHTOP, COG2, COG5, COG7, CTDSPL2, CUL2, CWC25, CXXC1, CYB5B, DDX1, DICER1, DLST, DNAI7, DNLZ, DPH1,
DPH2, DPH5, DPH6, DPY30, DROSHA, DUSP5, EEF1A1, EFR3A, EIF5AL1, EIF5B, ELMO2, ENO1, EXOC2, FADD, FAM50A, FBXO42, FCGR1A, FIS1, FLCN, FPGS, FRG2B, FUBP1, GAGE12H, GART, GATAD2A,
GET1, GNA13, GOLGA6B, GOLGA6D, GOLGA8N, GOLGA8R, GOLT1B, GPATCH1, HEMK2, HK2, HSD17B12, HSPA13, IDH3A, IMPDH2, INTS4, ITGAV, ITGB5, KATNB1, KCTD10, KDSR, KPNA2, KRAS, KRTAP10-1, KRTAP21-1, LAMTOR1,
LAMTOR4, LCE1F, LCE2C, LCMT1, LDB1, LEMD2, LENG1, LRRC37A2, MAPK1, MARCHF6, MARCHF9, MBTPS2, MCMBP, MED7, METTL1, MICOS10, MIOS, MIX23, MRE11, MT1X, MT2A, MTCH2, MTHFD1, MYBL2, MZT2A,
NAA35, NCKAP1, NDE1, NFYA, NPEPPS, NPM1, NR2C2AP, NRBF2, NSMCE2, NUP35, NUTM2A, NXT1, OR10A4, OR10AG1, OR13D1, OR1A2, OR2C3, OR2L5, OR2T2, OR2T6, OR4A5, OR4B1, OR4C46, OR4D10, OR4D2,
OR4D9, OR4K1, OR4N2, OR51V1, OR5B3, OR5L2, OR5M11, OR5T2, OR6B3, OR6C3, OR7G1, OR8A1, OR8I2, OR8K5, ORC3, PABIR1, PCM1, PDE4D, PFAS, PIK3R4, PNKP, POLR1D, POLR1G, POLR2M, PPIAL4G,
PPP2R2A, PRDM10, PSMG1, RAB10, RAB6A, RAB7A, RABL2A, RANBP1, RGP1, RNASEK, RPL13A, RPL15, RPL21, RPL23A, RPL35A, RPL36A, RPL41, RPL6, RPL7L1, RPS10, RPS2, RPSA, RRAGA, RRN3, RRP36,
RTRAF, RUNX2, RXRA, SEC62, SEPTIN6, SHOC2, SINHCAF, SLC2A1, SLC4A7, SMARCA4, SMG1, SNRNP48, SNRPD3, SPRR1B, SUMO2, SVBP, SWI5, TACC3, TAF13, TAF1D, TAFAZZIN, TDG, THOC6, TKT, TMX2,
TNPO1, TPRKB, TSC22D2, TUBB4B, UBIAD1, UMPS, UNC45A, UNC50, UROS, UXS1, VMA21, VPS16, VPS45, VPS4A, VPS52, VPS53, WDR36, WDR70, WDR73, WWTR1, YEATS2, YWHAZ, ZFC3H1, ZFP69, ZNF417,
ZNF486, ZNF587, ZNF730
